ZNF611 (zinc finger protein 611)
Homo sapiens, ChEA3 tissue library, liver

Content: genes co-expressed with the factor in samples of this tissue

Co-expressed genes (300):
ZNF701, ZNF765, ZNF525, ZNF813, TPM3P9, ZNF808, ZNF43, ZNF154, ZNF28, ZNF766, ZNF431, CDKL5, ZNF571, ZNF83, ZNF600, ZNF737, TULP4, ZNF708, ARID3B, ZNF137P, ZNF468, ZNF549, ZNF415, SACK1F, ZNF649,
BCLAF3, ZNF793, ZNF845, ZNF816, ZNF91, ZNF761, MYLIP, RP11-255H23.2, SLC4A8, ZNF610, ZNF626, SRGAP1, MED13L, SYTL2, RAB3D, RCAN3, MYO9A, CTD-2331H12.8, ZNF445, RASGRP1, ZNF107, ZNF614, ZNF702P, ZNF347, ZNF160,
ARID2, STK4, ZNF432, MAP3K1, DNASE1, RHOH, MCTP2, ZNF92, ZNF320, FSIP1, UBE2Q2, ZNF486, TC2N, ARHGAP8, ZNF440, ZNF382, TET1, RP11-705C15.2, WTIP, CHST12, ZNF836, EP300, TRIM17, ZNF550, ABO,
CTPS2, ASRGL1, NBEA, NMUR1, KAT6B, CRACR2A, ZNF543, HOOK3, ELMO2, ZBED4, BPTF, EDRF1, ADCY2, SBK1, ZNF430, RP11-124L9.2, RIMS1, ZNF93, ARHGEF38, BCAS4, PPFIA1, SMAD2, RALGPS1, NLRP2, ZNF714,
RP11-308D16.2, ZNF555, GRIP1, FAM231D, RP11-10O17.1, VAV3, COL19A1, ATF7IP, REEP1, ZNF792, SYTL5, ZNF585A, KLF8, CDC14A, ZBTB40, SDK2, CHFR, SLC9A7, CROCCP3, GAN, PSPC1, ANKRD36, TFCP2L1, ZNF671, ZNF551,
ZNF480, RP11-153M7.3, ARRB1, INPP4B, ZNF548, CREB1, SRGAP3, ERBB4, ZNF101, ZNF607, TAOK1, TRPS1, HCAR1, NSD3, ZNF785, ZNF519, RHOBTB2, ZNF138, SYNRG, MAPK1, ZNF829, EPB41L4A, ERV3-1, ZNF681, RP11-252A24.2,
FER1L5, TIAM2, MAP9, MRTFB, ZFP82, PRKACB, LNPEP, ROCK1, ZNF14, ZNF345, ZNF613, ZNF615, VTI1A, IDS, BICD1, LCOR, STK26, ELAPOR1, HNRNPA1P14, BCORP1, PRDM2, ZNF586, SIDT1, FAM174B, ARID1A,
PCED1B, TNRC18P1, TTC6, RIPOR2, PPP2R2B, NOL4L, GK5, ZNF85, KHDRBS2, NR2E3, GATA3, CSNK1G1, TOGARAM2, PRDM1, TOX, NCBP3, ITIH6, MAPKBP1, ZNF100, ZFHX2, RP11-848P1.9, TYRO3, KMT2C, TESMIN, PREX1,
ZNF506, ZNF417, ATCAY, LRIG2, IQANK1, RP11-345P4.6, SMG1P5, GLCCI1, LINGO2, CTD-2561J22.2, LRRC37B, CEP350, ZNF969P, ZNF487, DNAH2, ARSG, ZNF880, CRAMP1, GRAMD4P8, LRCH3, MIER3, ZNF738, CATSPERG, ZNF552, ZNF544,
CCDC183, PRR36, OSBPL2, ZNF200, TMEM164, SLFN12L, ZNF211, IKZF3, PRDM5, ZNF383, RP11-58E21.1, CAPN13, GUSBP3, SLX4, LA16C-431H6.6, SMIM10L2A, ZDHHC20, OBI1, ZNF630, PRLR, TLK2, LRRC37A11P, KRAS, RP1-283E3.4, CHRNA7,
RASEF, PDE7A, KIF27, CCSER1, RBM5, HINFP, ZNF141, DNAJB14, ZNF606, ZNF267, MCPH1, NCK2, CA5B, SPIN4, GPATCH8, APBB1, ZNF286A, ZC3H12B, ZNF567, RESF1, IGSF3, ZNF321P, RP11-1023L17.1, ZNF8, PDPK1,
SLC7A6, SPRING1, NANOG, PXDNL, CTD-2245F17.3, NCOA6, PCDHA10, WDR93, FAM227A, SRPK2, MBD5, LRRC37BP1, ZNF260, ZNF71, PRR34, KLF2P4, DPF2, CSPG4P12, CERS6, RP11-88E18.1, TBC1D9, MTA3, CDH8, SEPTIN7, EIF2AK3
